Gene list: GOMF_ACYL_COA_BINDING
Species: Homo sapiens
Database: MSigDB 2026.2.Hs, GO molecular function
Description: acyl-CoA binding
Exact source: GO:0120227

Members (19):
ACADVL, ACBD3, ACBD4, ACBD5, ACBD6, ACBD7, ACOT7, DBI, ECI2, FABP1, GCDH, NAA80, NME1, PANK1, PANK3, PNPLA3, SCP2, SOAT1, SOAT2
